# substance-related disorder

Organism: Homo sapiens
Source: Harmonizome dataset GWASdb SNP-Disease Associations
Set type: disease
Association: gene-disease associations by manual GWAS curation
Measurement: genetic association by data aggregation from genome-wide association and other genetic association studies

A disease of mental health involving the abuse or dependence on a substance that is ingested in order to produce a high, alter one's senses, or otherwise affect functioning. (Human Disease Ontology, DOID_303)

Genes (1636):
HECTD4, ALDH2, CCDC63, SGCD, CYP1A1, TF, SEMA7A, CHRNA3, NCALD, CHRNA5, PPCDC, OXTR, HYKK, JHY, RALYL, OPA3, FAF1, BRAP, ADIPOR2, HFE, SCAMP5, NOS1AP, SCAMP2, WDR7, MICU3,
MOCOS, CHRNB4, C4orf50, DSCAM, MAPK10, ATRN, SRPRB, CNTNAP5, TFAP2E, FTO, IREB2, CREG2, SV2B, SMOC1, ULK3, HLA-DPB1, GGT1, LINGO2, LOC728730, RYR3, LEPROT, HABP2, CAMTA1, KCNIP4, GFAP,
CD82, COX5A, ASPH, FAM219B, MPI, USP20, SGMS1, ADAMTS17, SHOC2, MYL2, PSMA4, RAB6B, ADAMTS7, MYLK, OAS3, CUX2, RBFOX1, HNF1A, ADH1B, CDH13, ZNF827, LPP, AUTS2, FLT1, CSMD1,
ADD1, CCDC14, JPH1, PARP2, PKNOX2, UST, CCDC91, NFAT5, FHIT, PGM1, ASTN2, KIAA0040, RAPGEF1, MAGI2, TOPBP1, PLCL1, NTRK2, ULK4, SPON1, ARHGAP10, LARGE1, UNC79, CASC15, NELL1, PARD3B,
KCND2, NPAS3, MGAM, CLSTN2, RYR2, ESRRG, BACH2, KCNB2, C12orf43, CACNB2, LINC00158, SEPTIN9, WWOX, KANK1, FBXL17, GALNT2, CNTN4, KCNIP1, CTBP2, NRXN1, PDE1C, GRM3, CRADD, APBB2, TSHZ2,
DNM3, LMO1, EXOC3L4, ZHX2, PCSK5, NCAM1, MYOM1, OR1L6, PLEKHG1, RIMBP2, MALT1, OASL, PTPRK, KRT3, IYD, CLIC5, KDM4C, GRB10, LOC646938, PTP4A2, TMEM132D, TRPM8, FAXC, HIVEP1, GABRG3,
LOC283299, TJP1, NEIL2, CNTNAP2, GABBR2, DLG2, MYBL2, WDR64, ENPP6, NCK2, AGBL1, NOX5, ANKRD31, GRM8, PRAG1, CTNND2, NAA35, SDK1, RPH3A, SYNPO2, CACNA2D4, LINC00578, HSP90AA1, TLR1, RORA,
MYH14, MTR, MORF4L1, NFASC, LINC00479, RANBP17, MRPS21, LOC339568, NRDC, DNMT3B, PTPRJ, ANK3, FAT1, ENDOD1, SYT6, PARP1, SEMA3E, MAVS, H3-3A, ATP2A1, GLIS3, ZNF239, SH2B1, BDKRB2, RERG,
ITGA9, CCDC178, MSMB, DDX5, STARD13, TUB, BIRC5, PTPRD, ENPP1, STK32A, CNPY1, IL36RN, EXOC5, SLC26A4, MOV10L1, ADGRL3, JPH3, USP42, PPP3CB, CCSER1, UTP11, DCLRE1A, MALRD1, AGPAT5, CYP4F3,
FSD1L, LASP1, WIPF3, SLC6A6, LAMA3, GPR12, ZNF503-AS1, TMEM63C, FRMPD2, OLFML1, PSMD9, AIFM3, CPE, FLJ45872, SH3GL3, HPSE2, C14orf132, CSMD2, PGM2L1, MYO16, FYB1, DOCK2, PHACTR3, PCDH15, SUPT3H,
KLHL2, MIR100HG, C1orf167, SP140L, DHX29, ALK, MSI2, TFB2M, PTPRN2, GRIA1, MOB3B, CPT1A, NBEA, KCNG2, DLGAP2, PLXNA4, TPO, TTC39C, TBC1D2B, EHBP1, KCNC2, TSHB, NPTXR, NRP2, CSTPP1,
TOX3, CACNA2D3, PRDM12, RPAP2, TMEM156, AHSA1, VAT1, MTREX, GLMN, OR10A6, OPCML, NKAIN2, DMD, ATR, NRXN3, OSBPL6, ZNF224, DOCK8, PLBD1, MINDY4, DDC, RGL1, PLEKHA7, CACNG2, RIMS2,
SNX16, C1orf146, EVI5, USH2A, NOS1, ZNF850, ASAP1, UCHL3, PRDM1, EFNA5, ZNF623, ZC3H7A, ANO3, KIF6, STK32B, FASTKD1, APBA2, LUZP2, DTX1, CYP4F8, GRID2, CTNNA3, SLC6A11, TNRC6A, GTF2IRD1,
AGXT2, PAX7, KCNQ1, MASP1, COL23A1, SLC8A1, MICAL2, GRIN2A, DLGAP1, CEMIP, IRAG2, KCNMA1, PEX5L, ENAH, SIRPG, CBLL1, GCOM1, PDZRN4, LOC100422737, CSNK1G3, GUCA1C, CNTLN, FLJ46010, GPC5, TNFAIP8,
CNTNAP4, CNTN6, SLC22A5, LHFPL6, GDA, CSMD3, HECW1, CNGB3, LYPD6B, CARD8, SCLY, UBE2F-SCLY, PDE10A, SRFBP1, TRAPPC9, CACHD1, ZNF284, ZNF225, MTCH2, COX7B2, LOC728755, DIPK1A, TSPAN2, SIK3, IGF1,
SOX5, OXR1, SMAD7, RAB4B, ADRA1A, CTNNA2, RPL5, FARP1, CHST11, MED25, MASTL, ZNF609, ST3GAL3, ITIH5, CDH23, PRKCH, POU2F3, LOC100379224, MCUB, SYK, LEMD2, SEMA5A, SYCP1, ITPR2, SSBP3,
ESPNL, EGLN2, CNOT6L, GP6, CHRNB3, LAMA2, FREM1, DOCK6, PARVA, TBXAS1, UBE2F, BDNF, RASGRF2, ST18, MCC, MACROD2, FNBP1L, PRKG1, CCBE1, PDE4B, CGNL1, SERPINA9, ENOX1, SETD5, SERINC2,
BDNF-AS, RNF217, FAM107B, PHACTR2, FAM53B, VAT1L, ADGRE1, LRRK1, RETREG1, GMDS, PLA2G4D, ADARB2, ATXN2, SLC9A9, ADAMTSL1, TPST2, EVL, CDKAL1, MYO1H, LRP1B, SCARA3, VWF, ASIC2, DNAH11, OAS2,
SMYD3, ARHGAP15, ABCC4, VIRMA, LOC146513, PBX1, GRM5, WDR11, ATP8A2, CHD7, ERBB4, CDH4, ZNF385D, CDYL2, WDFY4, BBX, UNC13C, RAB3B, DCLK1, GRM7, CHN2, SRD5A1, CACNA2D1, TENM2, PRKCB,
SPMIP3, C15orf32, CSF2RB, CADM1, ABTB2, NPHP4, PPFIBP2, OSBPL1A, LINC00189, GRIK4, ANKS1B, RAP1GAP2, LHFPL3, STK33, PRKAG2, THSD7B, KCNC1, NCOR2, SACM1L, CREB5, KCNAB1, SYNE2, NSG1, ANKFN1, RET,
TRPV4, CA10, KLHL1, MBNL2, SAMD4A, LYZ, MAP3K4, RGS6, NSUN2, PDZD7, SYTL3, CELF2, HNF4A, TMEM108, HRH1, GALNT13, RIC3, ARPP21, NPC1, CUX1, COL6A4P2, NALCN, FSTL1, FAIM2, BPIFB6,
PARD3, CORO2A, IL11, NEDD4L, SLC27A1, ZDHHC14, CDK1, PPP2R2B, FERMT1, ATP2B2, PCDH9, ZSWIM5, CYP2B6, SNRPA, PCNX1, ANKS1A, SGCZ, BHLHE40, CA8, FAM186A, RNF43, BCKDHB, HEATR1, SUCLG2, SEC16B,
TRPM1, MYO1E, NEGR1, LOC100505718, ZNF597, FCRLA, MUC7, CYP2A6, UCHL5, SLC67A2, CALCR, ST3GAL1, NBAS, C1QL2, MB21D2, NAV2, CDH8, OLFM3, SCN1A, THADA, ZNF93, ADAMTS14, SGCG, GNAS, SLC25A48,
CABLES1, ATXN2L, TRPC5, SHC3, SLC1A2, SELE, CAMKK1, ACTN1, PLCG2, HIP1, ERAP1, NDST4, SEMA6A, PTPRE, TMEM106B, ANO6, KCNN3, NXPH1, BPTF, TBC1D22A, PLCXD3, ADCY3, DCC, ABL1, ESR1,
SLC24A4, AKR1C4, KHDRBS3, ABHD17C, KCNJ6, RAD52, IGSF11, KCTD8, FNDC3B, ARID3A, ANXA13, CYP2B7P, MAPKAP1, ADGRD1, LOC400499, CAST, CNGA3, CRACR2A, METTL5, SELL, EPHB1, IFT38, SCGB1D4, CEACAM6, MYL12A,
CD86, RDH12, SVOPL, TMEM135, NMRK1, CCDC191, CREB1, SYNGR1, SYCE1, TMPRSS3, ACP3, ARAP3, CCDC150, KCNN2, DOK6, TTN, TUT4, ANXA11, PBX2, GOLM2, CACNA1S, DCP1B, NR3C2, LGR6, ARHGAP44,
LOC150935, TNNT2, SNX29, EHF, SIMC1, SFMBT2, CEP83, TMEM132C, NIM1K, FLNB, TBL1XR1, NTM, MYPN, STEAP3, ELAVL2, FBXO7, ACTN3, ABTB3, JAKMIP1, KLHL29, CCDC85A, PELP1, LAMC1, XYLT1, VPS13A,
KRT76, VCAM1, RNF34, ANO1, LPCAT1, TM4SF1, IL12B, SPG11, GMFG, KCTD16, SLC2A14, GPC6, SUFU, LRP8, SYNPR, KCNQ5, KRT1, LSP1, HOMER1, LRRTM4, AOAH, PEPD, GRIN2B, ELOVL5, FHOD3,
TAFA5, ENTPD7, AMMECR1, ENTPD1, LRFN2, TAF11, TRPM7, FAM194C, AKAP6, IFNL1, ERG, PTK2B, TNXB, KDR, PLA2G4F, TBC1D32, KIAA1191, CNBD1, CSGALNACT1, MTUS2, PDZD8, SLC8A2, TLN2, SAMD3, TPK1,
PSAP, MACO1, TRPC7, GLRA3, MCPH1, AOX1, SLC37A3, PLXNC1, SHANK2, YAF2, MEIS2, PLEKHA5, ME3, SIL1, DPF3, RARB, RBM20, COLQ, PLCB1, RBM5, MMD, TRIM24, ARHGAP18, SKAP1, REEP1,
EGFR, PRKCA, CAMK1D, RNF144A, ZBTB21, OSBPL5, LCLAT1, UBA6, MSRA, AADAT, ZNF592, TRIM9, METTL4, HCN1, CHST3, PMF1, NCAM2, CAT, GRB14, IL2RA, POSTN, CABCOCO1, TEK, TAF1A, TBC1D1,
MYRIP, HACD4, STX8, TNN, RORB, TCF7L1, ADRB2, NTF3, SOBP, TMTC4, GAS7, GPR176, TNIP1, MUC16, KANSL2, TUBGCP3, LOC100505592, IMMP2L, MTMR6, FGF12, RAB38, SLC2A13, GABRR2, CCNT1, RBM6,
GUCY2D, PECR, TXNDC2, ALPK2, ASAP3, BMPER, PIK3C2B, IGF1R, SLC28A3, ARSG, FARS2, TMEM168, AOX2P, RBM47, SLC14A2, SAXO1, ADAM12, RCAN2, PLEKHA8P1, ZNF532, DISC1, GRIN2C, SAMD4B, NAE1, ASB13,
P2RY2, TDRD5, SULF1, EFEMP1, NAP1L4, LGALS2, PPM1H, SYT9, ANO10, EPHA7, SLC43A2, RNF175, KIAA1217, RABGAP1L, GRIK2, INPP4B, LOC100506023, VWA3B, FAM135B, UPP1, AK4, CREG1, FLJ16171, CIMIP1, ZRANB1,
CIT, PTPRS, BTBD16, KCNK13, CARS1, SEZ6L, PPP6R1, CUTC, BPIFB4, CDHR3, SERPINA7, SLC39A10, ADAMTS9, PKD1L2, CPVL, LINC01121, OR51B5, TXNRD1, RUNX2, PRR5L, ATL2, SYNJ2, NEDD9, NIPA2, CMC1,
GALNTL6, STON2, RRAS2, C5orf24, ZFAND3, DGKI, EMB, NBEAL1, OFCC1, PPP4R2, RIBC2, WHR1, TRRAP, TOMM20, C1orf21, PATJ, NFIB, ARRB2, SACS, SLC9A2, PODXL, ZFPM2, SS18L1, POLR1B, TTC27,
ETV3L, ARL6IP5, PITRM1, SCAMP1, COL24A1, HK2, NDFIP1, CSRNP3, ABCG1, LOC100132735, GRK5, TUBB, BIN1, TDRD3, EPHX2, SOX6, ZSWIM4, MSH3, SLC1A1, CWC27, LRRC8C, EXOC4, NEK7, MANF, DCAF1,
CDH12, RBM15B, CRYL1, FGD5, DEPTOR, MTMR12, SYT8, BAG3, PLEKHG3, GINS4, ZNRF1, POP1, AK5, HS3ST5, PPARG, UBASH3B, AKAP13, TEX26, TMEM244, TSPAN9, CDH10, ITGBL1, SPAG16, FDX1, GLP2R,
HDAC5, CPNE5, GRK4, FRRS1L, LOC339622, A4GALT, SLC9A8, ABCC13, PCOLCE2, AKAP9, HSF5, DAB2IP, STK40, SLC6A5, KLF12, GLRX3, CPM, LINC00470, RSAD2, KLHL28, SGPP1, FLT3, WFDC1, LAMB4, RUNX1,
SKIC2, LRRD1, CHODL, GLI3, KSR1, KCNK18, IMMT, RBM18, KIF5A, CCDC93, ARSJ, SYCP2L, RAP1B, CD40LG, PIK3CA, CAPZA1, VTI1A, EBF2, SLCO3A1, SMYD5, LCP1, TTC7B, FLRT2, EYS, PCSK2,
LHFPL2, SLC38A12, COL11A1, EMC2, NALF1, SMURF1, TNFAIP1, OSBPL3, SLC22A12, PPARGC1B, CDCA7L, TMEM9, IPMK, EML6, KRIT1, TMEM43, RSU1, TTC12, PREX2, MBOAT1, COL4A1, AACS, ACAN, CELSR1, CCDC148,
CASP7, AKR1C3, PIGG, PRSS46P, BICC1, TMEM45A, STX7, ERC2, INSR, NELFE, A2ML1, ZNF563, PIGB, OR8D1, MTARC2, CAB39, ANKIB1, TTBK2, TCERG1L, GRID1, LOC100505478, CADPS, SYNE1, AP3D1, LGSN,
TTC17, RFC5, ABCA12, CCNE1, ATXN10, COL5A1, CACNA2D2, RPL3L, EHD4, CARD6, OR1Q1, DACH1, PDE4D, MCTP2, CEACAM3, ARL8A, DRC1, RGS12, NCOA5, ARHGEF10L, GRM6, REPS1, PRDM14, SLC44A3, EFHD2,
APP, PLB1, COL22A1, FMN2, MBD6, PPP2R2A, IQGAP2, ABCC1, SRL, TEX41, MTARC1, DHX37, NYAP2, GRIN3B, SLC8A3, MTMR4, GAD1, LAMC2, WWTR1, GABRB2, ZNF221, GCA, KCNH1, PERP, COL13A1,
MED4, GRIP2, RAPGEF5, NCR2, RPH3AL, SEC14L1, TAFA1, CDH20, MAML2, CPQ, PHF3, VWC2L, SLIT1, SGSM1, EPB41L4B, TGFBI, MELK, DGKB, CDK14, CACNA1D, PAX5, GPR137C, SYT2, HS6ST3, ATP8B4,
SLF2, LOXHD1, CHRNA7, MGAT5B, PTGES, AP2M1, MSH4, MAN1A1, ATXN3, SRGAP3, CLBA1, CAMKMT, FGF14, ARVCF, FBXL20, SIRPD, TATDN2, LINC02145, SLC25A27, POLR2L, VPS33B, ELF5, FRMD4A, PDLIM5, PHF21A,
ZNF786, FNDC8, REPS2, NDUFA12, MC1R, PDZRN3, MAST4, GATAD1, NRG1, OSBPL10, MAP3K1, CPAMD8, PLD5, HGD, SEMA3A, EEFSEC, ZBTB16, FBL, ANKFY1, FDXR, VPS11, VPS4A, RPTOR, PCCA, SULT6B1,
CACNA1C, PDLIM1, UBE2D3, FAM117B, ANXA2, DHRS1, DPEP1, ZDHHC6, CXADR, PRKN, SLC7A11, ADPGK, TLK1, TNIK, ATG7, THSD7A, ADAMTS18, PXDNL, BTRC, ASPN, MYOM3, LDLRAD3, PHF20L1, MYL7, LRP6,
IGF2R, MDFIC, APOLD1, RLF, NOTCH4, GRIN2D, LARP7, ARHGEF10, ZNF462, SHISA9, EYA2, IL6R, APOL5, UTRN, GPR158, MGMT, MFAP5, GP5, PRRC2A, MAD1L1, PRUNE2, TMEM255A, FRY, BCL9, CLASP2,
SLC22A11, TEX29, BAG6, SLC22A4, GRAMD2B, PFKP, TEAD1, PROS1, MUCL3, LCE2C, FSTL5, DNAH7, DNAH2, EIF3H, SLFNL1, VWA8, ECHDC3, CRYBG3, GLIS1, CRMP1, EXOC6B, P4HA1, SLC4A10, FMO3, MLXIPL,
SLC28A1, RALB, LHX6, MED15, NRAP, PEX1, GREB1, MSH6, HNF1B, LMNTD1, CALD1, PTPRB, PLCL2, CHIA, CLEC4M, SNTG1, ODAD2, LRBA, HS3ST4, CUBN, ADCK1, AQP9, EFCAB10, RAB27A, TRPM3,
QRFPR, RNF216, CDCA8, ADGRF5, P2RY6, COX18, LRRN2, FRMD4B, TAFA4, SLC40A1, DYNC1I2, DNAJB11, LDLRAD4, LRRIQ3, STK31, TDRD6, LOC284395, UBE4B, PDGFRL, OVOS2P, WNK1, SNTB1, ARNT2, PHF2, RPS6KA2,
PPP1R1C, SNTG2, LOC100507205, GPR139, ZGRF1, SUSD5, UAP1L1, MYOM2, USP24, CFAP61, ASB1, SMARCB1, MPP7, MCF2L2, GABRB3, KAT2B, ORC5, ARL10, KCNQ3, DCTN2, ETV6, GJB6, TBC1D5, MED1, ECT2L,
KLHL11, ZNF214, B3GNT2, DNER, KLF16, AXDND1, FGF1, SCAF4, ZNF415, TRHDE, MBL2, TBC1D8, SMAD9, PRTFDC1, ANGPT2, CDC25A, DNAH6, ADCY9, NTPCR, ARHGAP24, IGSF21, BRD10, ATRNL1, PFKFB2, CAMK2D,
EDIL3, MAPRE2, MLLT3, ACP6, JPH2, PLEKHB1, EBF1, FNTB, MINAR1, SLC52A3, ERGIC1, STXBP5L, FLACC1, THSD4, TRPC1, CAP1, LINC00547, PDZD2, CELF4, TTLL11, HSPH1, PPT1, MAP4, NLRC5, DENND3,
ADGRL2, CPED1, NTNG2, DNAH8, PCAT4, UGP2, DOP1B, CDK12, ZBTB44, SLC12A8, SLC25A44, ZNF521, PTPRF, SH3PXD2A, BICD2, CXCR5, EFCAB8, ATP2C2, MOXD1, NSMCE2, TSG1, GDAP1, SETD2, WSB1, SAMSN1,
LRRC4C, SLC25A37, DNASE1L3, SLC27A2, SLCO1B7, RBM48, GATD1, MYO10, PRKCE, ABAT, ZHX3, SCD5, PCP4, ATG14, MAP3K20, POLR1A, IMPACT, IFT54, TRAF4, ARHGEF18, LARS2, SLC25A19, RAD51, SMYD1, CEP290,
LILRA1, XKR4, KRT73, TMEM128, KSR2, TRIM62, MAST2, LINS1, RGS7, XPO7, DPYSL3, STRN4, ARHGEF3, PIK3CB, CEMIP2, MDN1, DAB1, GRIA4, MYH10, RELN, DOCK3, NELL2, TBX15, EEF2K, TENM4,
PPP2R5C, SORCS1, ZFR, DOCK1, HEMK1, PBRM1, ST6GALNAC3, IFT88, ROR2, WASHC4, NEDD1, PRNP, TRIM25, LOC643542, EAF2, GRIA3, NPHS2, GALNTL5, SLC45A2, HIVEP2, ZNF292, ADCYAP1R1, ABCB1, ZNF365, EOLA1,
ELAVL4, DPP4, HTR7, MKRN2, TYMS, SLC25A13, PCSK9, CHST9, PRR16, EYA1, DYRK1A, ZNF804B, ZYG11A, RREB1, ADH1C, KIF11, NLRP5, GRIP1, DYNC2H1, BTBD9, TTLL10, PALLD, ZNF618, CDH6, ITPKB,
TAP2, PHLPP1, PSD3, CORO2B, MRAS, LOC100288798, LOC440600, FAM167A, CEP120, KCNK9, PKP4, HPS4, CNOT2, SLC22A10, CEP152, LOC100533997, EXPH5, RASA1, MLYCD, KICS2, PID1, DDAH1, WDR18, SLFN5, AGPAT4,
NGF, JAG1, PARN, PLXNB1, CCDC13, SRBD1, MAP1A, TRAK1, OBSCN, NOD1, IRF2, MYO9B, BPIFB2, CHRNA10, SOCS6, RBMS3, HYDIN, GABRA5, CEP104, MON1B, TG, ATPAF1, GPHN, TSNARE1, CELF6,
SLC60A1, SDK2, PCNX2, VWC2, PALM2AKAP2, FCHO1, NOD2, ADAMTS2, SDHAF3, FAM133B, GATA5, MMP15, TGFBR3, SAFB2, UXS1, SLC35F3, HS6ST2, GPR55, CENPC, VPS54, ITK, MARK4, CENPP, GCNT2, NFATC1,
E2F7, NINJ2, TRAK2, CATSPERT, UPP2, ADAM32, GUCY1A2, STARD9, MORC1, ARHGEF26, PDGFC, ZNF236, LVRN, COL15A1, PRMT7, XPR1, SCMH1, DTNBP1, LOC100507195, SERPINI2, LTBP1, PPM1B, CHRM2, FAM13A, EPHA5,
PDCD6, RPLP2, TRAPPC13, PRDM2, DNAH5, LOC284632, IARS1, SYNDIG1, COPS7B, UNC5B, COL25A1, SORBS1, ZNF460, SLCO1B3, ASTN1, POU6F2, TOX, NTRK3, COL26A1, LOC100287477, AQP7, POU5F1, EPHB2, FOCAD, ADNP,
SVIL, DMXL2, GTF3C5, GUCY1B1, ITPRID1, AGAP1, CFB, RPA1, RPL27A, ARRB1, TMEM40

Link: http://jjwanglab.org/gwasdb/gwasdb2/gwasdb2/go_trait/DOID:303
